Organism: Mus musculus
Source: miEAA, miRTarBase mature

microRNAs (1):
- mmu-miR-124-3p

microRNA set: Ascc2
